Organism: Homo sapiens
Source: Human Phenotype Ontology gene annotations

Genes with this phenotype in their diseases (1):
- FLNB (filamin B): atelosteogenesis type I (OMIM:108720)

Phenotype: Ankle dislocation
An abnormal separation between the talo-tibial joint.
Identifier: HP:6001057
Parent terms: is a Lower extremity joint dislocation
